FAM53A (Homo sapiens): relations recorded in curated interaction databases

FAM53A interacts with APP (BioGRID) [PMID 21832049]; DDX39A (BioGRID) [PMID 32393512]; HNRNPL (BioGRID) [PMID 28611215]; VIRMA (BioGRID) [PMID 29507755].